Organism: Mus musculus
Source: Alliance of Genome Resources curated wild-type expression
Aspect: anatomical structure

Genes expressed here (4):
- Edn1 (endothelin 1): (TS21, RT-PCR) PMID:18401410
- Edn3 (endothelin 3): (TS21, RT-PCR) PMID:18401410
- Acvrl1 (activin A receptor, type II-like 1): (TS26, knock-in reporter) PMID:12970115
- Ece1 (endothelin converting enzyme 1): (TS21, RT-PCR) PMID:18401410

Structure: external carotid artery
Identifier: EMAPA:18611
Parent terms: is a carotid artery
